# regulation of receptor clustering

Organism: Gallus gallus
Source: Gene Ontology annotations
Aspect: biological process
Evidence codes: IEA electronic annotation

Any process that modulates the frequency, rate or extent of receptor clustering.

Genes annotated directly (1):
- GSN (gelsolin): involved in, IEA

Further genes annotated to more specific terms (8):
MESDC2 CD81 MUSK LAMA1 LAMB1 LRP4 TNFAIP6 FZD9

Identifier: GO:1903909
Parent terms: is a regulation of protein localization to membrane
Regulates: regulates receptor clustering
Child terms with annotated genes: negative regulation of receptor clustering (1); positive regulation of receptor clustering (7); regulation of skeletal muscle acetylcholine-gated channel clustering (6)
